ubiquitin binding
Candidozyma auris, Gene Ontology annotations

Binding to ubiquitin, a protein that when covalently bound to other cellular proteins marks them for proteolytic degradation.

Identifier: GO:0043130
Parent terms: is a ubiquitin-like protein binding
Aspect: molecular function
Evidence codes: IEA electronic annotation

Genes annotated directly: enables, IEA (7):
- B9J08_002398
- B9J08_001618
- B9J08_005237
- B9J08_002345
- CJI97_001999
- B9J08_000381
- CJI97_000150
